# polycystic ovary syndrome

Organism: Homo sapiens
Source: Rat Genome Database disease ontology annotations
Evidence codes: EXP inferred from experiment; IAGP association of genotype and phenotype; IEP expression pattern; ISO sequence orthology; ISS sequence or structural similarity

An ovarian dysfunction that is characterized by hyperandrogenism, polycystic ovaries, hirsutism, oligomenorrhea or amenorrhea, anovulation and excessive body weight.

Genes annotated directly (185):
- IGF1: IEP PMID:15653207
- ISYNA1: EXP from CTD PMID:21411543
- SERPINE1: IEP PMID:19375763
- EMSY: EXP from CTD PMID:21411543
- SPATA21: EXP from CTD PMID:21411543
- SFTPC: EXP from CTD PMID:21411543
- BAX: EXP from CTD PMID:21062263
- NR3C2: treatment, ISO PMID:31925474
- GDF9: EXP from CTD PMID:22825968
- RACGAP1: EXP from CTD PMID:21411543
- BCL2: EXP from CTD PMID:21062263; ISO PMID:21062263
- JSRP1: EXP from CTD PMID:21411543
- MALAT1: EXP from CTD PMID:21411543
- DCBLD2: EXP from CTD PMID:21411543
- TNFSF10 (TNF superfamily member 10): ISO PMID:17641850
- IGHG1: EXP from CTD PMID:21411543
- CGB5: EXP from CTD PMID:21411543
- LPCAT2: EXP from CTD PMID:21411543
- DDX54: EXP from CTD PMID:21411543
- CAPN10: IAGP PMID:17106059
- HOOK3: EXP from CTD PMID:21411543
- CLDN4: EXP from CTD PMID:21411543
- BMP15: EXP from CTD PMID:22825968
- NR3C1: ISO PMID:22176470
- INS: EXP from CTD PMID:11889176
- ADIPOQ: IEP PMID:16868149
- THAP3: EXP from CTD PMID:21411543
- ZSWIM9: EXP from CTD PMID:21411543
- HELLS: EXP from CTD PMID:21411543
- ADRB3: ISO PMID:19158405
- ATP5F1B: ISO PMID:28397049
- PDLIM4: EXP from CTD PMID:21411543
- LTK: EXP from CTD PMID:21411543
- NCOR1: ISO PMID:22349439
- COMT: IEP PMID:17535988
- AKT2: ISS from MouseDO
- HACD1: EXP from CTD PMID:21411543
- SCN2A: IAGP from ClinVar PMID:12620097
- PDE3B: EXP from CTD PMID:21411543
- FSHR: EXP from CTD PMID:22885925
- ELAVL3: EXP from CTD PMID:21411543
- IL34: EXP from CTD PMID:21411543
- MYBL1: EXP from CTD PMID:21411543
- ADRA1B: ISO PMID:15795180
- CCNE2: EXP from CTD PMID:21411543
- FST: IAGP PMID:10411917
- GPX3: treatment, ISO PMID:35663203
- TCF15: EXP from CTD PMID:21411543
- HSD17B7: ISO PMID:25887459
- GNAS: EXP from CTD PMID:21411543; IAGP from ClinVar PMID:10980525; IAGP from ClinVar PMID:11784876
- LMNA: EXP from CTD PMID:21411543
- MAPRE3: EXP from CTD PMID:21411543
- ATF1: EXP from CTD PMID:21411543
- FOXP3: EXP from CTD PMID:21411543
- CDC6: EXP from CTD PMID:21411543
- CEP55: EXP from CTD PMID:21411543
- DMD: EXP from CTD PMID:21411543
- PBK (PDZ binding kinase): EXP from CTD PMID:21411543
- CCNB1: EXP from CTD PMID:21411543
- CDH15: EXP from CTD PMID:21411543
- MORN1: EXP from CTD PMID:21411543
- RBP4: EXP from CTD PMID:17456573
- AMH: IEP PMID:17224152
- DUX4L5: EXP from CTD PMID:21411543
- SRD5A1: EXP from CTD PMID:21411543
- PTAFR: EXP from CTD PMID:21411543
- LHB: EXP from CTD PMID:11889176
- STAR: EXP from CTD PMID:21262361; ISO PMID:19698287
- AKR1C1: EXP from CTD PMID:22381227
- HSD3B2: EXP from CTD PMID:22381227; IEP PMID:11739466; ISO PMID:19698287
- NCOA2: ISO PMID:29535146
- TMEFF2: EXP from CTD PMID:21411543
- FBXO44: EXP from CTD PMID:21411543
- VEGFA: IEP PMID:15653207
- ARHGAP23: EXP from CTD PMID:21411543
- IQCC (IQ motif containing C): EXP from CTD PMID:21411543
- PLEKHG5: EXP from CTD PMID:21411543
- ASPM: EXP from CTD PMID:21411543
- LSM5: EXP from CTD PMID:21411543
- BCL11A: EXP from CTD PMID:21411543
- TMEM151A: EXP from CTD PMID:21411543
- ABCB6: EXP from CTD PMID:21411543
- ADAMTS7: EXP from CTD PMID:21411543
- ZNF430: EXP from CTD PMID:21411543
- CARMIL3: EXP from CTD PMID:21411543
- SRSF10: EXP from CTD PMID:21411543
- LEP: EXP from CTD PMID:22381227
- CYP19A1: EXP from CTD PMID:21262361; ISO PMID:23183180; ISO PMID:23598873 | susceptibility, IAGP PMID:21282199
- PECAM1: IEP PMID:22456311
- MAD2L1: EXP from CTD PMID:21411543
- PTGER3: EXP from CTD PMID:21411543
- LINC00475: EXP from CTD PMID:21411543
- SAP30L: EXP from CTD PMID:21411543
- ARHGAP30: EXP from CTD PMID:21411543
- PGR: ISO PMID:19698287
- HSD3B1 (hydroxy-delta-5-steroid dehydrogenase, 3 beta- and steroid delta-isomerase 1): EXP from CTD PMID:22381227
- FUT7 (fucosyltransferase 7): EXP from CTD PMID:21411543
- RRM2: EXP from CTD PMID:21411543
- CNTROB: EXP from CTD PMID:21411543
- TOP2A: EXP from CTD PMID:21411543
- CKS2: EXP from CTD PMID:21411543
- NMNAT3: EXP from CTD PMID:21411543
- RASL10B: EXP from CTD PMID:21411543
- RP2: EXP from CTD PMID:21411543
- ADRB2: ISO PMID:15795180
- BLOC1S3: EXP from CTD PMID:21411543
- NPB: EXP from CTD PMID:21411543
- MTNR1B: EXP from CTD PMID:20207350
- ERRFI1: EXP from CTD PMID:21411543
- LIFR: EXP from CTD PMID:21411543
- NGFR: ISO PMID:15795180
- FLT4: EXP from CTD PMID:21411543
- REXO1: EXP from CTD PMID:21411543
- CIMAP1B: EXP from CTD PMID:21411543
- KICS2: EXP from CTD PMID:21411543
- MGAT5B: EXP from CTD PMID:21411543
- MPEG1: IAGP from ClinVar PMID:25741868
- AZGP1: EXP from CTD PMID:21411543
- TFRC: EXP from CTD PMID:21411543
- PTCRA: EXP from CTD PMID:21411543
- ADRA1A: ISO PMID:15795180
- TH: ISO PMID:15795180
- VDR: susceptibility, IAGP PMID:24078159
- HMMR: EXP from CTD PMID:21411543
- SPTBN4 (spectrin beta, non-erythrocytic 4): EXP from CTD PMID:21411543
- PNPLA2: EXP from CTD PMID:21411543
- TTLL9: EXP from CTD PMID:21411543
- TRPV6: EXP from CTD PMID:21411543
- KIF7: IAGP from ClinVar PMID:19666503
- DACT3: EXP from CTD PMID:21411543
- RHPN1: EXP from CTD PMID:21411543
- NCOA4: IEP PMID:16580389
- NOP53: EXP from CTD PMID:21411543
- GIP: IEP PMID:19375579
- NRG1: EXP from CTD PMID:21411543
- MANEA: EXP from CTD PMID:21411543
- GP1BB: EXP from CTD PMID:21411543
- RARRES2: treatment, ISO PMID:24762064
- DLG4: EXP from CTD PMID:21411543
- MAPK8IP3: EXP from CTD PMID:21411543
- SLPI: ISO PMID:21910062
- UBE2H: EXP from CTD PMID:21411543
- LRATD1: EXP from CTD PMID:21411543
- SCNN1A: EXP from CTD PMID:21411543
- LARP4: EXP from CTD PMID:21411543
- S100A7A: EXP from CTD PMID:21411543
- CYP1A1: IAGP PMID:18339256
- AKR1C3: EXP from CTD PMID:16263811; ISO PMID:8402388
- CAV1: IAGP from ClinVar PMID:25741868
- SOX15: EXP from CTD PMID:21411543
- BBOF1 (basal body orientation factor 1): EXP from CTD PMID:21411543
- LIF: EXP from CTD PMID:21411543
- ANLN: EXP from CTD PMID:21411543
- CYP17A1: IEP PMID:11739466
- MMP2 (matrix metallopeptidase 2): ISO PMID:21910062
- RAB2A (RAB2A, member RAS oncogene family): EXP from CTD PMID:21411543
- ZNF205: EXP from CTD PMID:21411543
- CMTR2: EXP from CTD PMID:21411543
- TMF1: EXP from CTD PMID:21411543
- RPL37A: EXP from CTD PMID:21411543
- ARID1B (AT-rich interaction domain 1B): IAGP from ClinVar
- ADM (adrenomedullin): EXP from CTD PMID:33491863
- ADARB1: EXP from CTD PMID:21411543
- TBX1: EXP from CTD PMID:21411543
- TMEM151B: EXP from CTD PMID:21411543
- ADRA1D: ISO PMID:15795180
- RUNX3: EXP from CTD PMID:21411543
- GAB1: EXP from CTD PMID:21411543
- ADGRD2: EXP from CTD PMID:21411543
- SCT: EXP from CTD PMID:21411543
- TNRC6B: EXP from CTD PMID:21411543
- TONSL: EXP from CTD PMID:21411543
- TTK: EXP from CTD PMID:21411543
- KRT3: EXP from CTD PMID:21411543
- PRKD2 (protein kinase D2): EXP from CTD PMID:21411543
- CD36: ISO PMID:25702158
- ZMYM5: EXP from CTD PMID:21411543
- TNPO2: EXP from CTD PMID:21411543
- AKR1C2: EXP from CTD PMID:22381227
- FGF18: EXP from CTD PMID:21411543
- CAMK2D: EXP from CTD PMID:21411543
- TAB1: EXP from CTD PMID:21411543
- TEAD2: EXP from CTD PMID:21411543
- S100P: EXP from CTD PMID:21411543
- PWWP2B: EXP from CTD PMID:21411543

Shown not to apply (1):
- AR (androgen receptor): no association, IAGP PMID:15950642

Identifier: DOID:11612
Synonyms: hyperandrogenemia; multicystic ovaries; PCO; PCO1; PCOS; PCOS1
Parent terms: is a ovarian dysfunction; is a syndrome; is a ovarian cyst
